# RP11-18A3.4

Organism: Homo sapiens
Source: miEAA, NPInter mature

microRNAs (1):
hsa-miR-106a-3p
